Organism: Xenopus laevis
Source: Alliance of Genome Resources disease annotations
Evidence codes: IEA electronic annotation

Associated genes (2):
- wnt5a.L (Wnt family member 5A L homeolog): implicated via orthology, IEA based on WNT5A (Hsa)
- wnt5a.S (Wnt family member 5A S homeolog): implicated via orthology, IEA based on WNT5A (Hsa)

Disease: autosomal dominant Robinow syndrome 1
A Robinow syndrome characterized by autosomal dominant inheritance of dysmorphic features resembling a fetal face, mesomelic limb shortening, hypoplastic external genitalia in males, and renal and vertebral anomalies that has material basis in heterozygous mutation in the WNT5A gene on chromosome 3p.
Identifier: DOID:0060766
Synonyms: DRS1; WNT5A-related condition
Parent terms: is a autosomal dominant disease; is a Robinow syndrome
